Relations of Homo sapiens PCDHGA1 in MSigDB transcription factor motif sets, through Pathway Commons

PCDHGA1 has its expression controlled by MEF2A; POU2F1.